Transcription factor: HP1c (Heterochromatin Protein 1c)
Species: Drosophila melanogaster
Database: TransmiR v3, ChIP-seq

Level 1: binding at a predicted promoter (154):
dme-mir-3644 dme-mir-375 dme-mir-2496 dme-mir-932 dme-mir-1012 dme-mir-4965 dme-mir-2279 dme-mir-2494 dme-mir-9370 dme-mir-4961 dme-mir-283 dme-mir-1 dme-mir-4945 dme-mir-281-1 dme-mir-4983 dme-mir-33 dme-mir-9b dme-mir-306 dme-mir-8 dme-mir-998 dme-mir-2b-2 dme-mir-2498 dme-mir-1006 dme-mir-4956 dme-mir-iab-8
dme-mir-125 dme-mir-967 dme-mir-281-2 dme-mir-9a dme-mir-87 dme-mir-4982 dme-mir-4914 dme-mir-2282 dme-mir-2b-1 dme-mir-2495 dme-mir-4942 dme-mir-2a-1 dme-mir-9373 dme-mir-190 dme-mir-956 dme-mir-304 dme-mir-4972 dme-mir-1015 dme-mir-4940 dme-mir-279 dme-mir-3641 dme-mir-12 dme-mir-100 dme-mir-3645 dme-mir-2493
dme-mir-2492 dme-mir-4951 dme-mir-4948 dme-mir-987 dme-mir-4944 dme-mir-999 dme-mir-1009 dme-mir-4970 dme-mir-303 dme-mir-2535b dme-mir-980 dme-let-7 dme-mir-4977 dme-mir-307a dme-mir-2a-2 dme-mir-276a dme-mir-263b dme-mir-1000 dme-mir-1001 dme-mir-274 dme-mir-4969 dme-mir-4915 dme-mir-1016 dme-mir-210 dme-mir-986
dme-mir-317 dme-mir-9c dme-mir-4964 dme-mir-11 dme-mir-13b-2 dme-mir-1007 dme-mir-4975 dme-mir-4962 dme-mir-1003 dme-mir-4978 dme-mir-4985 dme-mir-4980 dme-mir-3643 dme-mir-1013 dme-mir-4911 dme-mir-970 dme-mir-966 dme-mir-92a dme-mir-992 dme-mir-305 dme-mir-4952 dme-mir-9372 dme-mir-4953 dme-mir-4943 dme-mir-10
dme-mir-79 dme-mir-4981 dme-bantam dme-mir-287 dme-mir-4968 dme-mir-275 dme-mir-4954 dme-mir-308 dme-mir-4949 dme-mir-11182 dme-mir-4957 dme-mir-311 dme-mir-2491 dme-mir-9384 dme-mir-282 dme-mir-313 dme-mir-184 dme-mir-2489 dme-mir-2283 dme-mir-9382 dme-mir-92b dme-mir-9374 dme-mir-10404 dme-mir-1010 dme-mir-993
dme-mir-9383 dme-mir-4910 dme-mir-252 dme-mir-995 dme-mir-996 dme-mir-4971 dme-mir-2500 dme-mir-991 dme-mir-9379 dme-mir-4987 dme-mir-2497 dme-mir-9375 dme-mir-3642 dme-mir-1008 dme-mir-4958 dme-mir-193 dme-mir-1005 dme-mir-982 dme-mir-310 dme-mir-4974 dme-mir-965 dme-mir-9380 dme-mir-9377 dme-mir-7 dme-mir-4984
dme-mir-4913 dme-mir-312 dme-mir-124 dme-mir-4967
